# cellular response to caffeine

Organism: Mus musculus
Source: Gene Ontology annotations
Aspect: biological process
Evidence codes: IDA direct assay; IEA electronic annotation; IGI genetic interaction; IMP mutant phenotype; ISO sequence orthology; ISS sequence or structural similarity

Any process that results in a change in state or activity of a cell (in terms of movement, secretion, enzyme production, gene expression, etc.) as a result of a caffeine stimulus. Caffeine is an alkaloid found in numerous plant species, where it acts as a natural pesticide that paralyzes and kills certain insects feeding upon them.

Genes annotated directly (11):
- Cacna1s (calcium channel, voltage-dependent, L type, alpha 1S subunit): involved in, ISS
- Casq2 (calsequestrin 2): involved in, IEA; ISO
- Gstm7 (glutathione S-transferase, mu 7): involved in, IEA; ISO
- Ryr1 (ryanodine receptor 1, skeletal muscle): involved in, IMP PMID:7621815; ISS; IEA; ISO
- Ryr2 (ryanodine receptor 2, cardiac): acts upstream of or within, IDA (occurs in cardiac muscle cell) PMID:12089338 | involved in, IDA PMID:17872467; IDA PMID:22406107; IDA PMID:9628868; IEA; 1 more
- Ryr3 (ryanodine receptor 3): involved in, ISS
- Selenon (selenoprotein N): acts upstream of or within, IMP (occurs in musculature) PMID:23325319
- Slc8a1 (solute carrier family 8 (sodium/calcium exchanger), member 1): involved in, IMP (occurs in heart) PMID:10967099
- Tmem38a (transmembrane protein 38A): acts upstream of or within, IGI with Tmem38b PMID:17611541
- Tmem38b (transmembrane protein 38B): acts upstream of or within, IGI with Tmem38a PMID:17611541
- Trpa1 (transient receptor potential cation channel, subfamily A, member 1): involved in, IEA

Complexes and other annotated entities (1):
- Ryanodine 2 complex: involved in, IDA PMID:17872467

Identifier: GO:0071313
Parent terms: is a response to caffeine; is a cellular response to alkaloid; is a cellular response to purine-containing compound
